# RNA polymerase III core binding

Organism: Arabidopsis thaliana
Source: Gene Ontology annotations
Aspect: molecular function
Evidence codes: IBA biological aspect of ancestor

Binding to an RNA polymerase III core enzyme, a multisubunit eukaryotic nuclear RNA polymerase typically composed of seventeen subunits.

Genes annotated directly (1):
- AT5G13240 (transcription regulator): enables, IBA

Identifier: GO:0000994
Parent terms: is a RNA polymerase core enzyme binding
